# pancreatic intraductal papillary-mucinous neoplasm

Organism: Drosophila melanogaster
Source: Alliance of Genome Resources disease annotations
Evidence codes: IEA electronic annotation

A pancreatic cancer that is characterized as a slow-growing epithelial neoplasm with ductal differentiation that arises from the exocrine pancreas and grows mostly within the pancreatic ducts.

Associated genes (2):
- Akt (Akt kinase): implicated via orthology, IEA based on AKT1 (Hsa)
- p53 (p53): implicated via orthology, IEA based on TP53 (Hsa)

Identifier: DOID:7575
Synonyms: IPMN
Parent terms: is a malignant exocrine pancreas neoplasm
